# Lcn5

Organism: Mus musculus
Source: miEAA, miRTarBase mature

microRNAs (5):
- mmu-miR-369-3p
- mmu-miR-374b-5p
- mmu-miR-466b-3p
- mmu-miR-466c-3p
- mmu-miR-466p-3p
